NAD+ biosynthetic process
Schizosaccharomyces pombe, Gene Ontology annotations

The chemical reactions and pathways resulting in the formation of nicotinamide adenine dinucleotide (NAD+), a coenzyme that interconverts with its reduced form, NADH, in many redox and catabolic reactions. NAD+ is derived from various sources including vitamin B3.

Identifier: GO:0009435
Synonyms: NAD (oxidized) biosynthesis; NAD (oxidized) biosynthetic process; NAD (reduced) biosynthesis; NAD (reduced) biosynthetic process; NAD anabolism; NAD biosynthesis
Parent terms: is a purine nucleotide biosynthetic process; is a nicotinamide nucleotide biosynthetic process; is a NAD+ metabolic process
Child terms with annotated genes: 'de novo' NAD+ biosynthetic process from L-tryptophan (1); NAD+ biosynthetic process via the salvage pathway (9)
Aspect: biological process
Evidence codes: IEA electronic annotation

Genes annotated directly: involved in, IEA (5):
- npt1 (nicotinate phosphoribosyltransferase)
- nrk1 (nicotinamide riboside kinase)
- qns1 (glutamine-dependent NAD(+) synthetase)
- SPOM_SPAC694.03 (nicotinamide-nucleotide adenylyltransferase)
- SPOM_SPAC806.06C (nicotinamide mononucleotide adenylyltransferase)

Further genes annotated to more specific terms (4):
pnc1, urh1, urh2, SPOM_SPAC1805.16C
